Organism: Homo sapiens
Source: miEAA, miRTarBase mature

microRNAs (1):
- hsa-miR-125b-5p

microRNA set: LTV1
